Organism: Rattus norvegicus
Source: Alliance of Genome Resources disease annotations
Evidence codes: IEA electronic annotation

Associated genes (3):
- Hbbl1 (hemoglobin subunit beta like 1): implicated via orthology, IEA based on HBB (Hsa)
- Hbb-bt (hemoglobin, beta adult t chain): implicated via orthology, IEA based on HBB (Hsa)
- Hbb-b1 (hemoglobin, beta adult major chain): implicated via orthology, IEA based on HBB (Hsa)

Disease: autosomal dominant beta thalassemia
A beta thalassemia that has material basis in one dominantly inherited mutated HBB gene and signs and symptoms of beta-thalassemia major or beta-thalassemia intermedia.
Identifier: DOID:0080770
Synonyms: beta thalassemia, dominant inclusion body type; congenital dyserythropoietic anemia, Irish or Weatherall type; inclusion body beta-thalassemia
Parent terms: is a autosomal dominant disease; is a beta thalassemia
